Organism: Homo sapiens
Source: miEAA, GO Annotations indirect mature

microRNAs (121):
hsa-miR-514a-5p, hsa-miR-3927-5p, hsa-miR-7162-3p, hsa-miR-1260a, hsa-miR-6790-3p, hsa-miR-483-3p, hsa-miR-498-5p, hsa-miR-378a-5p, hsa-miR-3119, hsa-miR-5693, hsa-miR-3912-3p, hsa-miR-4279, hsa-let-7d-5p, hsa-miR-764, hsa-let-7a-5p, hsa-miR-4502, hsa-miR-4772-3p, hsa-miR-7152-5p, hsa-miR-1228-3p, hsa-miR-4762-3p, hsa-miR-6821-3p, hsa-miR-26b-5p, hsa-miR-516a-5p, hsa-miR-2117, hsa-miR-6849-3p,
hsa-miR-4745-5p, hsa-miR-6744-3p, hsa-miR-6890-3p, hsa-miR-371a-5p, hsa-miR-572, hsa-miR-4427, hsa-miR-6727-3p, hsa-miR-4487, hsa-miR-373-5p, hsa-miR-5088-3p, hsa-miR-4292, hsa-miR-6823-5p, hsa-let-7e-5p, hsa-miR-26b-3p, hsa-miR-4428, hsa-miR-3156-3p, hsa-miR-486-5p, hsa-miR-4273, hsa-miR-326, hsa-miR-1224-3p, hsa-miR-4465, hsa-miR-4778-3p, hsa-miR-544b, hsa-miR-330-5p, hsa-miR-6079,
hsa-miR-1238-5p, hsa-miR-371b-5p, hsa-miR-2277-3p, hsa-let-7c-5p, hsa-miR-125a-3p, hsa-miR-1200, hsa-miR-3934-5p, hsa-miR-4293, hsa-miR-6791-5p, hsa-miR-24-3p, hsa-miR-4324, hsa-let-7g-5p, hsa-miR-372-5p, hsa-miR-4533, hsa-miR-3187-3p, hsa-miR-7977, hsa-miR-3160-3p, hsa-miR-197-3p, hsa-miR-548s, hsa-miR-202-3p, hsa-miR-26a-5p, hsa-miR-202-5p, hsa-miR-4308, hsa-miR-1306-5p, hsa-miR-4687-3p,
hsa-miR-6878-3p, hsa-miR-4458, hsa-miR-1248, hsa-miR-6891-5p, hsa-miR-337-3p, hsa-miR-4716-5p, hsa-miR-3192-3p, hsa-miR-7156-5p, hsa-miR-3173-3p, hsa-miR-1976, hsa-miR-103a-2-5p, hsa-let-7f-5p, hsa-miR-4786-5p, hsa-miR-342-3p, hsa-miR-4701-5p, hsa-miR-4722-3p, hsa-miR-718, hsa-miR-6747-3p, hsa-miR-1260b, hsa-miR-3074-5p, hsa-miR-640, hsa-miR-4758-5p, hsa-miR-98-5p, hsa-miR-6778-3p, hsa-miR-3140-5p,
hsa-miR-4500, hsa-miR-383-3p, hsa-miR-4481, hsa-miR-188-3p, hsa-miR-382-3p, hsa-let-7b-5p, hsa-miR-1297, hsa-miR-1304-3p, hsa-miR-4757-5p, hsa-miR-335-5p, hsa-miR-4804-3p, hsa-miR-7113-3p, hsa-miR-616-5p, hsa-miR-4435, hsa-miR-4781-3p, hsa-miR-3202, hsa-miR-4755-3p, hsa-miR-558, hsa-miR-4284, hsa-miR-588, hsa-let-7i-5p

microRNA set: N-formyl peptide receptor activity (GO:0004982)
